Organism: Mus musculus
Source: Gene Ontology annotations
Aspect: biological process
Evidence codes: IEA electronic annotation; IMP mutant phenotype; ISO sequence orthology

Genes annotated directly (2):
- Dctn1 (dynactin 1): involved in, IEA; ISO
- Slc18a3 (solute carrier family 18 (vesicular monoamine), member 3): involved in, IMP PMID:19635813

Further genes annotated to more specific terms (3):
- Agrn (agrin)
- Gsk3b (glycogen synthase kinase 3 beta)
- Musk (muscle, skeletal, receptor tyrosine kinase)

GO term: positive regulation of neuromuscular junction development
Any process that activates or increases the frequency, rate or extent of neuromuscular junction development.
Identifier: GO:1904398
Synonyms: positive regulation of neuromuscular junction organization; up regulation of neuromuscular junction development; up regulation of neuromuscular junction organization; up-regulation of neuromuscular junction development; up-regulation of neuromuscular junction organization; upregulation of neuromuscular junction development
Parent terms: is a positive regulation of cellular component organization; is a regulation of neuromuscular junction development
Regulates: positively regulates neuromuscular junction development
Child terms with annotated genes: positive regulation of synaptic assembly at neuromuscular junction (3)
